Organism: Homo sapiens
Source: GenCC gene-disease validity submissions

Genes (1):
- MARS1 (methionyl-tRNA synthetase 1): limited (autosomal recessive, Illumina) PMID:33909043; limited (unknown, Labcorp Genetics (formerly Invitae)) PMID:33909043

Disease: trichothiodystrophy 9, nonphotosensitive
Identifier: MONDO:0030518
